regulation of chemotaxis
Bos taurus, Gene Ontology annotations

Any process that modulates the frequency, rate or extent of the directed movement of a motile cell or organism in response to a specific chemical concentration gradient.

Identifier: GO:0050920
Parent terms: is a regulation of response to external stimulus; is a regulation of locomotion
Regulates: regulates chemotaxis
Child terms with annotated genes: regulation of leukocyte chemotaxis (48); positive regulation of chemotaxis (63); negative regulation of chemotaxis (8); regulation of positive chemotaxis (9); regulation of smooth muscle cell chemotaxis (2); regulation of axon guidance (6); regulation of cell chemotaxis to fibroblast growth factor (5); regulation of astrocyte chemotaxis (1); regulation of endothelial cell chemotaxis (15)
Aspect: biological process
Evidence codes: IEA electronic annotation; ISS sequence or structural similarity

Genes annotated directly (4):
- CYRIB (CYFIP related Rac1 interactor B): involved in, ISS
- EFNB2 (ephrin B2): involved in, IEA
- P2RX4 (purinergic receptor P2X 4): involved in, IEA
- PLXNA4 (plexin A4): involved in, IEA

Further genes annotated to more specific terms (84):
- A0AAA9TJD5
- ADAM10 (ADAM metallopeptidase domain 10)
- ADAM17 (ADAM metallopeptidase domain 17)
- AIF1 (allograft inflammatory factor 1)
- ATOH7 (atonal bHLH transcription factor 7)
- BMPR2 (bone morphogenetic protein receptor type 2)
- BST1 (bone marrow stromal cell antigen 1)
- C1QBP (complement C1q binding protein)
- C5 (complement C5)
- CAMK1D (calcium/calmodulin dependent protein kinase ID)
- CCL2 (chemokine (C-C motif) ligand 2)
- CCL26 (C-C motif chemokine ligand 26)
- CCL3 (chemokine (C-C motif) ligand 3)
- CCL5 (C-C motif chemokine ligand 5)
- CCR1 (C-C motif chemokine receptor 1)
- CCR2 (C-C motif chemokine receptor 2)
- CCR6 (C-C motif chemokine receptor 6)
- CD74 (CD74 molecule)
- CMKLR1 (chemerin chemokine-like receptor 1)
- CORO1B (coronin 1B)
- CREB3 (cAMP responsive element binding protein 3)
- CX3CR1 (C-X3-C motif chemokine receptor 1)
- CXCL10 (C-X-C motif chemokine ligand 10)
- CXCL12 (C-X-C motif chemokine ligand 12)
- CXCL17 (C-X-C motif chemokine ligand 17)
- CXCL8 (C-X-C motif chemokine ligand 8)
- CXCR3 (C-X-C motif chemokine receptor 3)
- DNM1L (dynamin 1 like)
- DSCAM (DS cell adhesion molecule)
- DUSP1 (dual specificity phosphatase 1)
- EDN2 (endothelin 2)
- F2RL1 (F2R like trypsin receptor 1)
- FGF1 (fibroblast growth factor 1)
- FGF16 (fibroblast growth factor 16)
- FGF18 (fibroblast growth factor 18)
- FGF2 (fibroblast growth factor 2)
- FGF4 (fibroblast growth factor 4)
- GPR183 (G protein-coupled receptor 183)
- HRG (histidine rich glycoprotein)
- HSPB1 (heat shock protein family B (small) member 1)
- IL16 (interleukin 16)
- IL23A (interleukin 23 subunit alpha)
- KDR (kinase insert domain receptor)
- KIF21A (kinesin family member 21A)
- LGMN (legumain)
- LOC529196 (C-C chemokine receptor type 1-like)
- LYN (LYN proto-oncogene, Src family tyrosine kinase)
- MCU (mitochondrial calcium uniporter)
- MEGF8 (multiple EGF like domains 8)
- MET (MET proto-oncogene, receptor tyrosine kinase)
- MPP1 (MAGUK p55 scaffold protein 1)
- MSTN (myostatin)
- MTUS1 (microtubule associated scaffold protein 1)
- NBL1 (NBL1, DAN family BMP antagonist)
- NCKAP1L (NCK associated protein 1 like)
- NOTCH1 (notch receptor 1)
- NOVA2 (NOVA alternative splicing regulator 2)
- OXSR1 (oxidative stress responsive kinase 1)
- PDGFRB (platelet derived growth factor receptor beta)
- PGF (placental growth factor)
- POU4F2 (POU class 4 homeobox 2)
- PPM1F (protein phosphatase, Mg2+/Mn2+ dependent 1F)
- PRKD1 (protein kinase D1)
- PRKD2 (protein kinase D2)
- PTK2B (protein tyrosine kinase 2 beta)
- PTN (pleiotrophin)
- RAC1 (Rac family small GTPase 1)
- RARRES2 (retinoic acid receptor responder 2)
- RIPOR2 (RHO family interacting cell polarization regulator 2)
- S100A14 (S100 calcium binding protein A14)
- SCG2 (secretogranin II)
- SMOC2 (SPARC related modular calcium binding 2)
- STX3 (syntaxin 3)
- SWAP70 (switching B cell complex subunit SWAP70)
- TGFB1 (transforming growth factor beta 1)
- THBS1 (thrombospondin 1)
- TMSB4 (thymosin beta-4-like)
- TUBB2B (tubulin, beta 2B class IIb)
- VEGFA (vascular endothelial growth factor A)
- VEGFB (vascular endothelial growth factor B)
- WNK1 (WNK lysine deficient protein kinase 1)
- WNT5A (Wnt family member 5A)
- YTHDF1 (YTH N6-methyladenosine RNA binding protein F1)
- ZNF580 (zinc finger protein 580)
